Organism: Canis lupus familiaris
Source: Gene Ontology annotations
Aspect: cellular component
Evidence codes: IEA electronic annotation

Genes annotated directly (1):
- GRIK2 (glutamate ionotropic receptor kainate type subunit 2): is active in, IEA

GO term: mossy fiber rosette
A synapse of a mossy fiber onto the dendrite of a granule cell; each mossy fiber can have up to 50 rosettes.
Identifier: GO:0097471
Synonyms: cerebellar mossy fiber to granule cell synapse
Parent terms: is a asymmetric synapse
